# positive regulation of mitotic cell cycle spindle assembly checkpoint

Organism: Candida albicans SC5314
Source: Gene Ontology annotations
Aspect: biological process
Evidence codes: IEA electronic annotation

Any process that increases the rate, frequency, or extent of the mitotic cell cycle spindle assembly checkpoint, a cell cycle checkpoint that delays the metaphase/anaphase transition of a mitotic nuclear division until the spindle is correctly assembled and chromosomes are attached to the spindle.

Genes annotated directly (1):
- IPL1 (aurora kinase): acts upstream of or within, IEA

Identifier: GO:0090267
Parent terms: is a positive regulation of cell cycle process; is a positive regulation of spindle checkpoint; is a regulation of mitotic cell cycle spindle assembly checkpoint
Regulates: positively regulates mitotic spindle assembly checkpoint signaling
